21S rRNA pseudouridine(2819) synthase activity
Saccharomyces cerevisiae S288C, Gene Ontology annotations

Catalysis of the reaction: uridine(2819) in 21S rRNA = pseudouridine(2819) in 21S rRNA.

Identifier: GO:0160143
Parent terms: is a rRNA pseudouridine synthase activity
Aspect: molecular function
Evidence codes: EXP inferred from experiment; IEA electronic annotation

Genes annotated directly (1):
- PUS5 (pseudouridine synthase PUS5): enables, EXP PMID:10756195; EXP PMID:25219674; IEA
